GO term: mitochondrial respiratory chain complex III assembly
Species: Rattus norvegicus
Database: Gene Ontology annotations
Description: The aggregation, arrangement and bonding together of a set of components to form the cytochrome bc(1) complex (also known as ubiquinol-cytochrome c reductase), in the mitochondrial inner membrane.
Identifier: GO:0034551
Synonyms: mitochondrial cytochrome bc(1) complex assembly
Parent terms: is a respiratory chain complex III assembly; is a mitochondrial respiratory chain complex assembly
Aspect: biological process
Evidence codes: IBA biological aspect of ancestor; IEA electronic annotation; ISO sequence orthology; ISS sequence or structural similarity

Genes annotated directly (10):
- Bcs1l (BCS1 ubiquinol-cytochrome c reductase complex chaperone): acts upstream of or within, ISO | involved in, IEA; ISO
- ENSRNOG00000062467: involved in, IEA; IBA
- LOC120093241 (ubiquinol-cytochrome-c reductase complex assembly factor 3-like): involved in, IEA; IBA
- Lyrm7 (LYR motif containing 7): involved in, IEA; IBA; ISO
- Ttc19 (tetratricopeptide repeat domain 19): involved in, IEA; ISS; IBA; ISO
- Uqcc1 (ubiquinol-cytochrome c reductase complex assembly factor 1): involved in, IBA; IEA; ISO
- Uqcc2 (ubiquinol-cytochrome c reductase complex assembly factor 2): involved in, ISS; IBA; ISO
- Uqcc3 (ubiquinol-cytochrome c reductase complex assembly factor 3): involved in, IEA; ISS; IBA; ISO
- Uqcc4 (ubiquinol-cytochrome c reductase complex assembly factor 4): involved in, IBA; IEA; ISO
- Uqcc6 (ubiquinol-cytochrome c reductase complex assembly factor 6): involved in, IEA; IBA; ISO

Genes annotated directly: involved in, ISO (5):
Uqcrfs1, Ociad2, Slc25a33, Uqcc5, Stmp1
